Gene set: ITPKB-AS1
Species: Homo sapiens
Database: Enrichr library lncHUB lncRNA Co-Expression
Set type: genes whose expression correlates most with the named gene across public RNA-seq samples
Resource: https://amp.pharm.mssm.edu/lnchub/

Genes (100):
ADAM20, AGO3, ALMS1, ANKAR, ANKRD36, ANKRD36B, ANKRD44, ANKRD61, ARID1B, ARID2, ARL17A, ASH1L, ATAD2B, ATM, ATXN3, ATXN7, BAZ2B, BDP1, BIRC6, BLTP1, BRWD1, BTBD18, C11orf65, CCDC7, CD160,
CEP350, CHD9, EBLN2, ELK4, GCNT7, GDAP2, GPR18, GPR52, HELZ, HMBOX1, INO80D, JMJD1C, KCNRG, KMT2A, KMT2C, LRRC37A, MBD5, MDM4, MGA, MYSM1, N4BP2L2, NBPF19, NKTR, NOTCH2NLA, OCLM,
OR1L4, OR1L6, OR52B6, OR52H1, PBOV1, PHC3, POU5F2, RC3H1, REL, SHPRH, SLFN12L, SMG1, SPATA31G1, SPDYE1, SPDYE16, SPDYE2, SPDYE21, SPDYE2B, SPDYE5, SPDYE6, SPDYE9, SUMO4, TAS2R13, TAS2R19, TAS2R20,
TAS2R3, TAS2R30, TAS2R31, TAS2R4, TAS2R46, TAS2R50, TET2, TNRC6B, TSSK4, TYW5, UBN2, USF3, VPS13B, VPS13C, WDPCP, ZBED6, ZBTB37, ZNF141, ZNF407, ZNF460, ZNF717, ZNF782, ZNF808, ZNF81, ZNF852
